Disease: Congenital Lower Urinary Tract Obstruction
Species: Homo sapiens
Database: Rat Genome Database disease ontology annotations
Description: A disease characterized by anatomic blockage of bladder outflow due to urethral stenosis.
Identifier: DOID:9007386
Synonyms: BNC2-RELATED CONDITION; LUTO
Parent terms: is a urethral obstruction; is a anuria
Evidence codes: IAGP association of genotype and phenotype

Genes annotated directly (1):
- BNC2 (basonuclin zinc finger protein 2): IAGP from ClinVar; IAGP from OMIM; IAGP from ClinVar PMID:25605705; 3 more
